Flutamide
Homo sapiens, Harmonizome dataset HMDB Metabolites of Enzymes

A (trifluoromethyl)benzene that has formula C11H11F3N2O3. (Chemical Entities of Biological Interest Ontology, CHEBI_5132)

Link: http://www.hmdb.ca/metabolites/HMDB14642
Set type: metabolite
Association: protein-metabolite associations by manual literature curation
Measurement: association by literature curation

Genes (8):
- CYP3A4 (cytochrome P450 family 3 subfamily A member 4)
- AHR (aryl hydrocarbon receptor)
- CYP1A2 (cytochrome P450 family 1 subfamily A member 2)
- CYP1B1 (cytochrome P450 family 1 subfamily B member 1)
- AR (androgen receptor)
- CYP2C19 (cytochrome P450 family 2 subfamily C member 19)
- CYP1A1 (cytochrome P450 family 1 subfamily A member 1)
- CYP3A5 (cytochrome P450 family 3 subfamily A member 5)
